cell projection assembly (GO:0030031)
Caenorhabditis elegans, WormEnrichr library GO Biological Process 2018

Set type: genes annotated to a Gene Ontology biological process

Genes (9):
- cdc-42 (Cell division control protein 42 homolog)
- chw-1 (CHp/Wrch Rho-like protein homolog)
- crp-1 (Cdc-42 Related Protein)
- gex-2 (Cytoplasmic FMR1-interacting protein homolog)
- gex-3 (Membrane-associated protein gex-3)
- M04F3.5 (IMD domain-containing protein)
- madd-2 (E3 ubiquitin-protein ligase TRIM9)
- pat-6 (Paralyzed arrest at two-fold protein 6)
- sax-1 (Serine/threonine-protein kinase sax-1)
